Gene set: atrioventricular valve formation (GO:0003190)
Species: Danio rerio
Database: FishEnrichr library GO Biological Process GeneRIF Predicted zscore
Set type: genes predicted for the term from their co-expression with genes already linked to it

Genes (79):
adgra2, alcama, boc, cav1, cdh2, cdh5, cdon, col11a2, col12a1a, col18a1a, col1a1b, col2a1b, col4a5, col4a6, creb3l2, dlx5a, dusp6, ebf3a, ednraa, eng, epha4a, ephb4a, fgfr2, flt4, foxc1a,
foxc1b, foxo4, fras1, frem1b, frem3, fzd2, gli1, gli2a, gli2b, gsk3ba, hapln1a, hes1, hmcn2, hspg2, igf2bp1, itgb1a, jag2b, jam3b, kdm6ba, kdr, kdrl, lamb1a, lrp5, macf1a, mdka,
meis1b, mmp14b, mmp15b, myh10, myo18ab, myo1cb, notch1b, notch3, nr2f2, ntn1b, otpb, pax6a, pdgfra, plod1a, quob, s1pr1, sfrp2, shox, slit3, smad1, smyhc1, sox5, sox9a, tfap2a, tie1,
tmem88a, vclb, vgll4b, zeb1b
